Organism: Homo sapiens
Source: DisGeNET, all sources
Class: Neoplastic Process

Score below 0.1, mostly text-mined (9):
MYC, NFKB1, RALA, TNFAIP3, VEGFA, BCL10, FOXP3, LEF1, MTDH

Disease: Ocular Adnexal Lymphoma
UMLS: C2981712
